ABarapapaaa
Caenorhabditis elegans, WormBase anatomy annotations

embryonic cell

Identifier: WBbt:0006219
Parent terms: is a apoptotic cell; is a embryonic cell

Genes expressed here (3):
- elt-6 (Transcription factor elt-6): WBPaper00004833
- egl-18 (Putative transcription factor egl-18): WBPaper00004833
- hcp-3 (Histone H3-like centromeric protein hcp-3): uncertain, WBPaper00005281
